Organism: Gallus gallus
Source: Gene Ontology annotations
Aspect: molecular function
Evidence codes: IBA biological aspect of ancestor; IDA direct assay; IEA electronic annotation

Genes annotated directly (3):
- DCK: enables, IDA PMID:27906638; IEA
- DCK2: enables, IDA PMID:27906638; IEA; IBA
- DGUOK: enables, IBA

GO term: deoxyguanosine kinase activity
Catalysis of the reaction: 2'-deoxyguanosine + ATP = ADP + dGMP + 2 H+.
Identifier: GO:0004138
Parent terms: is a deoxynucleoside kinase activity
